# THAP1 (THAP domain containing 1)

Organism: Homo sapiens
Source: ChEA3 tissue library, prostate
Content: genes co-expressed with the factor in samples of this tissue

Co-expressed genes (300):
DCPH1, COPS4, TRIAP1, KATNA1, ZCCHC10, AK6, PCMT1, TMEM60, RPL26L1, SMIM20, TMEM242, TTC1, YAE1, PINX1, TMEM126A, SDHAF3, RIOK2, GOLGA7, SMIM30, MRPL32, UBE2V2, MRPL22, SF3B6, ASF1A, TAF9,
EEF1E1, METTL5, PSMA2, TMEM126B, NDUFAF4, CTD-2021K4.1, PSMB1, MRPL15, MAD2L1BP, RNF7, KGD4, MRPL47, KIAA1586, ZUP1, NDUFS4, MMADHC, TMEM14A, TXNDC9, OLA1, SEC61G, CCDC167, BNIP1, TPRKB, DCTN6, OSTF1,
DPY30, DPM1, THOC7, PSMC2, MRPL39, MRPL50, CDK7, TRMT10C, PSMA4, CISD2, TRMT10A, MED7, DIMT1, COMMD2, VBP1, PSMD10, PDCD10, ARMC1, OSTC, PPIL1, RP11-80H18.3, MOSPD1, BRIX1, ZSCAN21, MRPL35,
TIMMDC1, CAAP1, NDUFB3, MRPL58, MRPL18, MED10, RINT1, UQCC4, SNRPC, ARL3, TOMM6, NIFK, COPS8, PSMA1, TRAPPC2B, HIKESHI, ANAPC13, SAMTOR, TIGAR, LSM5, MRPL13, NCK1, TSG101, MRPL51, MRM2,
COQ3, ORC5, SSBP1, GTF2E2, EIF3M, ATP5PO, RNF113A, VDAC3, MRPS18A, PMS2P1, ABITRAM, MCTS1, NAA20, COPS3, PMS2P5, GON7, COMMD8, PEX3, XRCC4, CAPZA2, LSM3, XTBD1, ASNSD1, CNIH4, DDX1,
MED21, TGDS, COQ2, COPS2, TIMM17A, MRPL1, SF3B5, HSF2, MRPS18C, NDUFA12, SNX3, PFDN1, CMC1, SMIM19, C1GALT1C1, ATF1, RARS1, ATP5F1C, OSBPL11, PRELID3B, FIG4, CCDC126, SIRAL1, RP11-111K18.1, ZBED8L,
GTF2A2, TPMT, SUCLA2, COA6, BTF3, COXFA4, LSM2, CPSF3, ISOC1, ELP3, BUD31, ABT1, CDC23, MRPL44, MALSU1, DUSP14, FARS2, DCUN1D5, LSM1, CGRRF1, PIR, LYSET, CASP3, PHF5A, SNX2,
GTF2E1, RAMAC, EIF2S1, RPP40, POC5, DAD1, PYM1, HINT1, KRT10, R3HCC1, CLP1, HPF1, MOCS2, NGDN, NDUFB5, C11orf98, CHMP5, ATP6V1F, KBTBD3, ZBTB6, AL022067.1, MPC1, MRPS17, NDUFAF2, RMND1,
NDUFC1, PDCL3, POMP, TIPRL, ETFRF1, EMC6, SELENOT, SDHD, MRPS22, TOMM22, PSMG1, RTN4IP1, CHCHD3, MAIP1, SUMO1, PSMD14, IFT52, HIGD1A, PSMB5, PPA1, PEX39, MKKS, GPN3, PSMG2, MPHOSPH6,
SUMO2, DCUN1D1, ACTL6A, SYPL1, NOL11, PDCL, HAUS1, AC004967.7, SELENOK, GRPEL2, ZKSCAN4, GRPEL1, RBX1, CHAC2, CDC26, SDE2, RALA, GDI2, DTD1, YIPF5, NDUFA8, SBDSP1, SNRPG, FKBPL, VCF2,
CENPQ, CHCHD4, MYNN, NOP16, PTPMT1, NCBP2AS2, COPS9, TOMM5, PRELID1, TMEM267, SAP18, MRPL45, C5orf15, AIMP2, UBA3, EMC7, DBR1, POLR3F, ATPSCKMT, MRPS35, VPS26A, RAB10, CISD1, LSM6, DCTPP1,
EIF1B, TFB1M, TXNDC17, HSBP1, BCAS2, DERA, PFDN4, TWF1, AP3S1, TEX30, SMIM13, NDUFB6, SEC61B, POP4, SLC25A5, SMIM29, EIF2A, RTCB, RNFT1, ARV1, PDCD5, THAP9, VPS25, RPP21, HCCS
